E2F6 (Homo sapiens): relations recorded in curated interaction databases

E2F6 interacts with ACP3 (BioGRID) [PMID 33961781]; ALOX12B (BioGRID) [PMID 33961781]; AMY1A (IntAct/BioGRID) [PMID 27705803]; AMY1B (IntAct/BioGRID) [PMID 27705803]; AMY1C (IntAct/BioGRID) [PMID 27705803]; APOD (IntAct/BioGRID) [PMID 27705803]; APP (BioGRID) [PMID 21832049]; ARAF (IntAct/BioGRID) [PMID 21988832]; ARG1 (IntAct/BioGRID) [PMID 27705803]; ASB6 (IntAct/BioGRID) [PMID 28514442, 33961781]; ASF1A (BioGRID) [PMID 23602572]; BCOR (BioGRID) [PMID 24981860]; BCORL1 (BioGRID) [PMID 24981860]; BMI1 (IntAct/BioGRID/HPRD) [PMID 11171983, 24981860]; BRD3 (BioGRID) [PMID 30554943]; BRDT (BioGRID) [PMID 23082233]; CALML3 (BioGRID) [PMID 33961781]; CAPNS2 (BioGRID) [PMID 33961781]; CARD8 (IntAct/BioGRID) [PMID 26186194, 28514442, 33961781]; CASP14 (BioGRID) [PMID 33961781]; CBX1 (IntAct/BioGRID) [PMID 24981860, 27705803]; CBX2 (BioGRID) [PMID 24981860]; CBX3 (IntAct/DIP/BioGRID/HPRD) [PMID 12004135, 17468742, 24981860, 27705803, 33961781, 34079125]; CBX8 (IntAct/BioGRID) [PMID 24981860, 26496610]; CCL1 (IntAct) [PMID 33179750].
E2F6 interacts with CENPA (BioGRID) [PMID 34079125]; CENPU (BioGRID) [PMID 23082233]; CIC (BioGRID) [PMID 29844126]; CIT (BioGRID) [PMID 31586073]; COMMD1 (IntAct/BioGRID) [PMID 27705803, 28514442, 33961781]; COMMD4 (IntAct/BioGRID) [PMID 26186194, 27705803, 28514442, 33961781]; COMMD5 (BioGRID) [PMID 33961781]; COMMD6 (IntAct/BioGRID) [PMID 26186194, 27705803, 28514442, 33961781]; COMMD8 (IntAct/BioGRID) [PMID 27705803, 28514442, 33961781]; CPA4 (BioGRID) [PMID 33961781]; CST2 (IntAct/BioGRID) [PMID 27705803]; CST4 (IntAct/BioGRID) [PMID 27705803]; CST6 (BioGRID) [PMID 33961781]; CTSH (BioGRID) [PMID 33961781]; CTSV (BioGRID) [PMID 33961781]; DHX40 (BioGRID) [PMID 34079125]; DNAJB1 (BioGRID) [PMID 33957083]; DNAJC17 (BioGRID) [PMID 33957083]; DNAJC8 (BioGRID) [PMID 33957083]; DNMT1 (BioGRID) [PMID 23082233]; DNMT3L (BioGRID) [PMID 24952347]; DNTTIP1 (BioGRID) [PMID 23082233]; E2F1 (BioGRID/HPRD) [PMID 9689056, 24981860]; E2F2 (BioGRID) [PMID 24981860]; E2F3 (BioGRID) [PMID 24981860].
E2F6 interacts with E2F4 (BioGRID) [PMID 24981860]; E2F5 (BioGRID) [PMID 24981860]; ECM1 (BioGRID) [PMID 33961781]; EED (BioGRID) [PMID 15536069]; EHMT1 (HPRD) [PMID 12004135]; EHMT2 (DIP) [PMID 17468742]; ELF1 (IntAct/BioGRID) [PMID 35140242]; ELF2 (IntAct/BioGRID) [PMID 35140242]; ELF4 (IntAct/BioGRID) [PMID 35140242]; ELF5 (IntAct/BioGRID) [PMID 35140242]; ELK3 (IntAct/BioGRID) [PMID 35140242]; EPC1 (BioGRID/HPRD) [PMID 15536069, 23082233]; ESR1 (BioGRID) [PMID 26487511]; EZH1 (BioGRID/HPRD) [PMID 16565076]; EZH2 (BioGRID/HPRD) [PMID 15536069, 16565076]; FBRS (BioGRID) [PMID 24981860]; FEV (IntAct/BioGRID) [PMID 35140242]; FLG (BioGRID) [PMID 33961781]; GDPD3 (BioGRID) [PMID 33961781]; GLUD1 (IntAct/BioGRID) [PMID 27705803]; GSTP1 (IntAct/BioGRID) [PMID 27705803]; H2BC10 (BioGRID) [PMID 34079125]; H2BC4 (BioGRID) [PMID 34079125]; H2BC6 (BioGRID) [PMID 34079125]; H2BC7 (BioGRID) [PMID 34079125].
E2F6 interacts with H2BC8 (BioGRID) [PMID 34079125]; H4C1 (BioGRID) [PMID 30804502]; H4C11 (BioGRID) [PMID 30804502]; H4C12 (BioGRID) [PMID 30804502]; H4C13 (BioGRID) [PMID 30804502]; H4C14 (BioGRID) [PMID 30804502]; H4C15 (BioGRID) [PMID 30804502]; H4C16 (BioGRID) [PMID 30804502]; H4C2 (BioGRID) [PMID 30804502]; H4C3 (BioGRID) [PMID 30804502]; H4C4 (BioGRID) [PMID 30804502]; H4C5 (BioGRID) [PMID 30804502]; H4C6 (BioGRID) [PMID 30804502]; H4C8 (BioGRID) [PMID 30804502]; H4C9 (BioGRID) [PMID 30804502]; HAL (BioGRID) [PMID 33961781]; HDAC1 (IntAct/DIP/BioGRID) [PMID 17468742, 26496610, 28514442, 33961781, 34709266]; HDAC2 (IntAct/DIP/BioGRID) [PMID 17468742, 27705803, 35271311]; HIRA (BioGRID) [PMID 23602572]; HMG20B (BioGRID) [PMID 23082233]; HNF4A (IntAct/BioGRID) [PMID 35140242]; HSD17B14 (BioGRID) [PMID 33961781]; HSPB1 (IntAct/BioGRID) [PMID 27705803]; INO80B (BioGRID) [PMID 23082233]; IRF1 (IntAct/BioGRID) [PMID 35140242].
E2F6 interacts with IRF4 (IntAct/BioGRID) [PMID 35140242]; KDM1A (BioGRID) [PMID 34709266]; KDM2B (BioGRID) [PMID 24981860]; KDM5C (IntAct/DIP/BioGRID) [PMID 17468742, 26496610]; KLF12 (IntAct/BioGRID) [PMID 35140242]; KLF15 (IntAct/BioGRID) [PMID 35140242]; KLF16 (IntAct/BioGRID) [PMID 35140242]; KLF3 (IntAct/BioGRID) [PMID 35140242]; KLF8 (IntAct/BioGRID) [PMID 35140242]; KLF9 (IntAct/BioGRID) [PMID 35140242]; KLK10 (BioGRID) [PMID 33961781]; KLK7 (BioGRID) [PMID 33961781]; KMT2A (BioGRID) [PMID 16951254]; KMT2D (BioGRID) [PMID 16951254]; KPRP (BioGRID) [PMID 33961781]; KRTAP10-7 (IntAct/BioGRID) [PMID 25416956]; L3MBTL1 (DIP) [PMID 17468742]; L3MBTL2 (IntAct/BioGRID) [PMID 21596310, 24981860, 26186194, 27705803, 28514442, 33961781]; L3MBTL3 (IntAct/DIP) [PMID 17517653]; LGALS7 (IntAct/BioGRID) [PMID 27705803, 33961781]; LGALS7B (IntAct/BioGRID) [PMID 27705803, 33961781]; LHX2 (IntAct/BioGRID) [PMID 35140242]; LHX3 (IntAct/BioGRID) [PMID 35140242]; LHX4 (IntAct/BioGRID) [PMID 35140242]; LRIF1 (BioGRID) [PMID 24981860].
E2F6 interacts with LYN (BioGRID) [PMID 23503679]; MAX (IntAct/DIP/BioGRID/HPRD) [PMID 12004135, 17468742, 24981860, 25609649, 27705803, 29028833 and 1 more]; MGA (IntAct/DIP/BioGRID) [PMID 17468742, 24981860, 26186194, 27705803, 28514442, 33961781]; MIB1 (BioGRID) [PMID 31462741]; MIER2 (IntAct/BioGRID) [PMID 26186194, 28514442, 33961781]; MXD1 (BioGRID) [PMID 29028833]; MYB (IntAct/BioGRID) [PMID 35140242]; MYC (IntAct/BioGRID) [PMID 30415952, 35140242]; NCCRP1 (BioGRID) [PMID 33961781]; NCOR1 (DIP) [PMID 17468742]; NFIA (IntAct/BioGRID) [PMID 35140242]; NFIC (IntAct/BioGRID) [PMID 35140242]; NFIX (IntAct/BioGRID) [PMID 35140242]; NFYA (BioGRID) [PMID 23082233]; NUP43 (BioGRID) [PMID 37689310]; PAX6 (IntAct/BioGRID) [PMID 35140242]; PBRM1 (BioGRID) [PMID 23082233]; PCGF1 (BioGRID) [PMID 24981860]; PCGF2 (IntAct/BioGRID) [PMID 11171983, 24981860]; PCGF3 (BioGRID) [PMID 24981860]; PCGF5 (BioGRID) [PMID 24981860]; PCGF6 (IntAct/BioGRID/HPRD) [PMID 11171983, 22325352, 24981860, 26186194, 27705803, 28514442 and 1 more]; PDCD11 (BioGRID) [PMID 33961781]; PHC1 (BioGRID) [PMID 24981860]; PHC3 (BioGRID) [PMID 24981860].
E2F6 interacts with PHF21A (BioGRID) [PMID 34709266]; PIK3R3 (IntAct/BioGRID) [PMID 25814554]; PLG (BioGRID) [PMID 33961781]; POF1B (IntAct/BioGRID) [PMID 27705803, 33961781]; POLR1E (BioGRID) [PMID 34079125]; POLR1G (BioGRID) [PMID 34079125]; PPP2R5A (BioGRID) [PMID 33961781]; PRKAA2 (BioGRID) [PMID 31900314]; PSMC3 (IntAct/BioGRID) [PMID 26186194, 28514442, 33961781]; PTGDR (BioGRID) [PMID 23082233]; RB1 (BioGRID) [PMID 24981860]; RCOR1 (BioGRID) [PMID 34709266]; REEP5 (IntAct) [PMID 12004135]; REST (IntAct/DIP) [PMID 17468742]; RING1 (IntAct/DIP/BioGRID/HPRD) [PMID 11171983, 12004135, 17468742, 24981860, 27705803]; RNASE7 (BioGRID) [PMID 33961781]; RNF2 (IntAct/DIP/BioGRID) [PMID 17468742, 22325352, 24981860, 26186194, 27705803, 33961781 and 1 more]; RPL31 (BioGRID) [PMID 34079125]; RPL39 (IntAct/BioGRID) [PMID 27705803]; RYBP (IntAct/BioGRID/HPRD) [PMID 11171983, 12411495, 22325352, 24981860, 26186194, 27705803 and 2 more]; S100A11 (IntAct/BioGRID) [PMID 27705803]; S100A7 (IntAct/BioGRID) [PMID 27705803]; SBSN (BioGRID) [PMID 33961781]; SDR9C7 (BioGRID) [PMID 33961781]; SERPINA12 (BioGRID) [PMID 33961781].
E2F6 interacts with SLC25A15 (HPRD) [PMID 16565076]; SMARCA4 (BioGRID/HPRD) [PMID 16565076, 23082233]; SMARCAD1 (BioGRID) [PMID 21549307]; SMARCC1 (BioGRID) [PMID 23082233]; SMG7 (BioGRID) [PMID 29395067]; SMR3B (IntAct/BioGRID) [PMID 27705803]; SOX15 (IntAct/BioGRID) [PMID 35140242]; SOX17 (IntAct/BioGRID) [PMID 35140242]; SPRR1B (IntAct/BioGRID) [PMID 27705803]; SPRR2E (IntAct/BioGRID) [PMID 27705803]; TCF19 (IntAct/BioGRID) [PMID 28514442, 33961781]; TFDP1 (IntAct/DIP/BioGRID/HPRD) [PMID 9501179, 9704927, 12004135, 15536069, 16189514, 17468742 and 9 more]; TFDP2 (IntAct/BioGRID/HPRD) [PMID 9501179, 9704927, 16189514, 21516116, 24981860, 25416956 and 6 more]; TGM1 (BioGRID) [PMID 33961781]; TGM3 (IntAct/BioGRID) [PMID 27705803, 33961781]; TIPARP (BioGRID) [PMID 35439318]; TRIM29 (BioGRID) [PMID 33961781]; TUBA1C (IntAct/BioGRID) [PMID 27705803]; TULP3 (BioGRID) [PMID 33187986]; UBN1 (BioGRID) [PMID 23602572]; USP22 (BioGRID) [PMID 34339800]; WDR5 (IntAct/BioGRID) [PMID 15960975, 24981860, 26186194, 26496610, 27705803, 28514442 and 1 more]; YAF2 (IntAct/BioGRID) [PMID 22325352, 24981860, 27705803, 28514442, 33961781]; ZBTB17 (BioGRID) [PMID 23082233]; ZBTB32 (BioGRID) [PMID 23082233].
E2F6 interacts with ZFPM2 (BioGRID) [PMID 23082233]; ZMYM2 (BioGRID) [PMID 32891193]; ZMYM4 (IntAct/BioGRID) [PMID 27705803]; ZMYND11 (BioGRID/HPRD) [PMID 16565076]; ZMYND8 (BioGRID) [PMID 16565076]; ZNF330 (BioGRID) [PMID 34079125]; ZRANB1 (BioGRID) [PMID 35944360].
E2F6 is in a complex with ASH2L (CORUM) [PMID 15960975]; C17orf49 (CORUM) [PMID 15960975]; CHD8 (CORUM) [PMID 15960975]; EHMT1 (CORUM) [PMID 12004135]; EHMT2 (CORUM) [PMID 12004135]; GJB3 (CORUM) [PMID 12004135]; HCFC1 (CORUM) [PMID 15960975]; HSPA4 (CORUM) [PMID 15960975]; INO80C (CORUM) [PMID 15960975]; KANSL1 (CORUM) [PMID 15960975]; KAT8 (CORUM) [PMID 15960975]; KMT2A (CORUM) [PMID 15960975]; L3MBTL2 (CORUM) [PMID 12004135]; LAS1L (CORUM) [PMID 15960975]; MAX (CORUM) [PMID 12004135]; MCRS1 (CORUM) [PMID 15960975]; MGA (CORUM) [PMID 12004135]; MGAM (CORUM) [PMID 15960975]; PCGF6 (CORUM) [PMID 12004135]; PELP1 (CORUM) [PMID 15960975]; PHF20 (CORUM) [PMID 15960975]; PRPF31 (CORUM) [PMID 15960975]; RBBP5 (CORUM) [PMID 15960975]; RING1 (CORUM) [PMID 12004135]; RNF2 (CORUM) [PMID 12004135, 15960975].
E2F6 is in a complex with RUVBL1 (CORUM) [PMID 15960975]; SENP3 (CORUM) [PMID 15960975]; TAF1 (CORUM) [PMID 15960975]; TAF4 (CORUM) [PMID 15960975]; TAF6 (CORUM) [PMID 15960975]; TAF7 (CORUM) [PMID 15960975]; TAF9 (CORUM) [PMID 15960975]; TEX10 (CORUM) [PMID 15960975]; TFDP1 (IntAct/CORUM) [PMID 9704927, 12004135, 14681455, 23954429]; WDR5 (CORUM) [PMID 15960975]; YAF2 (CORUM) [PMID 12004135].